Organism: Rattus norvegicus
Source: Rat Genome Database disease ontology annotations
Evidence codes: ISO sequence orthology

Genes annotated directly (1):
- Pof1b (POF1B, actin binding protein): ISO from CTD; ISO from OMIM; ISO from ClinVar PMID:15459172

Disease: primary ovarian insufficiency 2B
A primary ovarian insufficiency that has material basis in mutation in the POF1B gene.
Identifier: DOID:0080859
Synonyms: POF1B-related condition; POF2B; premature ovarian failure 2B
Parent terms: is a X-linked recessive disease; is a primary ovarian insufficiency
